Disease: typhoid fever
Species: Mus musculus
Database: Rat Genome Database disease ontology annotations
Description: A primary bacterial infectious disease that is a communicable systemic illness, has material basis in Salmonella enterica subsp enterica serovar Typhi, which is transmitted by ingestion of food or water contaminated with the feces of an infected person. The infection has symptom fever, has symptom diarrhea, has symptom prostration, has symptom headache, has symptom splenomegaly, has symptom liver enlargement, has symptom eruption of rose-colored spots, and has symptom leukopenia.
Identifier: DOID:13258
Synonyms: Abdominal Typhus; Enteric Fever; enteric fevers; Typhoid; Typhoid Fevers; typhoids
Parent terms: is a salmonellosis
Evidence codes: IMP mutant phenotype; ISO sequence orthology

Genes annotated directly (6):
- H2-Ab1 (histocompatibility 2, class II antigen A, beta 1): susceptibility, ISO PMID:11120931
- H2-Eb1 (histocompatibility 2, class II antigen E beta): ISO from CTD PMID:25383971 | susceptibility, ISO PMID:11120931; ISO PMID:25383971
- Lta (lymphotoxin A): susceptibility, ISO PMID:11120931
- Tlr2 (toll-like receptor 2): IMP PMID:25667264
- Cftr (CF transmembrane conductance regulator): susceptibility, ISO PMID:16078047
- Tnf (tumor necrosis factor): susceptibility, ISO PMID:11120931
